Organism: Homo sapiens
Source: Harmonizome dataset HMDB Metabolites of Enzymes
Set type: metabolite
Association: protein-metabolite associations by manual literature curation
Measurement: association by literature curation

Genes (34):
APOA1 APOA4 APOA5 APOB APOC3 APOE CD36 CEL CES1 CETP CPT1A CPT1B CPT2 DGAT1 DGAT2 LIPA LIPC LIPE LIPF LIPG LPL MGLL MOGAT1 MOGAT2 MOGAT3
MTTP P4HB PLB1 PNLIP PNLIPRP1 PNLIPRP2 PNPLA3 PNPLA4 SLC27A1

Gene list: TG(18:3(6Z,9Z,12Z)/18:1(9Z)/20:4(8Z,11Z,14Z,17Z))
Link: http://www.hmdb.ca/metabolites/HMDB52994
